GO term: ubiquitin ligase activator activity
Species: Gallus gallus
Database: Gene Ontology annotations
Description: Binds to and increases the activity of a ubiquitin ligase.
Identifier: GO:1990757
Parent terms: is a ubiquitin-protein transferase activator activity
Aspect: molecular function
Evidence codes: IBA biological aspect of ancestor; IEA electronic annotation

Genes annotated directly (4):
- CDC20B (cell division cycle 20B): enables, IBA
- ENTREP1 (endosomal transmembrane epsin interactor 1): enables, IEA
- FZR1 (fizzy/cell division cycle 20 related 1): enables, IBA
- PEX12 (peroxisomal biogenesis factor 12): enables, IBA; IEA
